GO term: T-helper cell differentiation
Species: Canis lupus familiaris
Database: Gene Ontology annotations
Description: The process in which a relatively unspecialized thymocyte acquires specialized features of a T-helper cell.
Identifier: GO:0042093
Synonyms: helper T cell differentiation
Parent terms: is a CD4-positive, alpha-beta T cell differentiation
Child terms with annotated genes: T-helper cell lineage commitment (6); T-helper 1 cell differentiation (7); T-helper 2 cell differentiation (4); T follicular helper cell differentiation (4); T-helper 17 cell differentiation (6)
Aspect: biological process
Evidence codes: IEA electronic annotation; ISS sequence or structural similarity

Genes annotated directly (2):
- IL12B (interleukin 12B): involved in, IEA; ISS
- PDP2 (pyruvate dehydrogenase phosphatase catalytic subunit 2): involved in, IEA

Further genes annotated to more specific terms (19):
TBX21, GPR183, ICOS, MEN1, NFKBIZ, HMGB1, ASCL2, STAT4, LY9, ENTPD7, A0A8I3Q4C9, MTOR, KMT2A, GATA3, BATF, TMEM98, IL6, IL21, SEMA4A
